Organism: Homo sapiens
Source: miEAA, NPInter precursor

microRNAs (1):
hsa-mir-4508

microRNA set: CHAMP1
